Organism: Homo sapiens
Source: miEAA, miRTarBase mature

microRNAs (10):
- hsa-miR-122-5p
- hsa-miR-143-5p
- hsa-miR-192-5p
- hsa-miR-215-5p
- hsa-miR-3135b
- hsa-miR-3652
- hsa-miR-4430
- hsa-miR-4632-3p
- hsa-miR-504-3p
- hsa-miR-5698

microRNA set: MFSD13A
